Organism: Xenopus tropicalis
Source: Gene Ontology annotations
Aspect: biological process
Evidence codes: IBA biological aspect of ancestor; IEA electronic annotation; ISS sequence or structural similarity

Genes annotated directly (2):
- foxo1 (forkhead box O1): acts upstream of or within, ISS | involved in, IBA
- ctdspl2 (CTD small phosphatase like 2): acts upstream of or within, ISS; IEA

Genes annotated directly: involved in, IBA (4):
prkag1, gcg, prkag3, prkag2

GO term: positive regulation of gluconeogenesis
Any process that activates or increases the frequency, rate or extent of gluconeogenesis.
Identifier: GO:0045722
Synonyms: up regulation of gluconeogenesis; up-regulation of gluconeogenesis; upregulation of gluconeogenesis
Parent terms: is a regulation of gluconeogenesis; is a positive regulation of biosynthetic process; is a positive regulation of glucose metabolic process
Regulates: positively regulates gluconeogenesis
